trehalose catabolic process
Candida albicans SC5314, Gene Ontology annotations

The chemical reactions and pathways resulting in the breakdown of trehalose, a disaccharide that consists of two molecules of glucose and is isomeric with sucrose.

Identifier: GO:0005993
Synonyms: mycose catabolic process; mycose catabolism; mykose catabolic process; mykose catabolism; trehalose breakdown; trehalose catabolism
Parent terms: is a trehalose metabolic process; is a disaccharide catabolic process
Aspect: biological process
Evidence codes: IBA biological aspect of ancestor; IDA direct assay; IMP mutant phenotype; ISS sequence or structural similarity

Genes annotated directly (2):
- ATC1 (alpha,alpha-trehalase): acts upstream of or within, IMP PMID:15252058; IDA PMID:19336219; ISS PMID:15252058 | involved in, IBA
- NTH1 (alpha,alpha-trehalase NTH1): acts upstream of or within, IMP PMID:9421900; IDA PMID:19336219 | involved in, IBA
